Organism: Homo sapiens
Source: Enrichr library Jensen COMPARTMENTS
Set type: proteins located in a subcellular compartment
Resource: http://compartments.jensenlab.org/

Genes (331):
GABRA2, DTNBP1, SYT7, MME, RAB11FIP5, KCNK9, TMED9, PCSK1, PI4K2A, NRGN, STX19, TPRG1L, TMED10, HLA-E, SEPTIN5, RPH3AL, AP3S1, APBA1, RASSF9, PTPRN, KDELR3, DDHD2, ATP7A, NCALD, PLEKHF2,
APP, CLTCL1, STX4, DDC, CNIH2, HLA-F, AQP2, RAB3C, SYCN, SPRED2, SYT6, CHP1, C1QTNF5, SEC31A, SLC18A1, SEMA4C, HLA-DRB5, SYNRG, RAB27A, OVGP1, CAV2, IGF2R, SCAMP2, STX5, STX1B,
ARFGEF3, DBH, TGOLN2, MT3, SLC2A8, DLG4, FGFR4, YIPF3, ANXA13, SYN3, SVOP, RABAC1, HCK, SEC13, ERP29, HLA-DPB1, HLA-G, CNIH3, CTSC, VAMP4, TMED2, MTMR2, TMED3, F8, WDR7,
SREBF2, MYRIP, CA4, SERPINA1, RAB14, BLOC1S5, SYPL2, SYT4, SYT1, CD55, CLTB, APH1B, IGF1, HLA-DPA1, SCAMP5, SEPTIN6, KDELR2, FOLR1, SYP, VAMP2, TRAPPC4, NRSN2, DNAJC5, BLOC1S3, ARCN1,
SPG21, ABCC8, CDC50A, CUZD1, YIF1A, AP1AR, SYT10, SYT11, VAMP7, SIPA1, SV2A, BLOC1S6, YIPF1, AP1S1, PPT1, FGFRL1, PRG2, SYPL1, DPYSL3, COPA, SLC18A2, SSPN, GALNT15, HCRT, SLC17A5,
AZIN2, NTS, VDAC1, DRD2, DGKI, SLC17A7, SEC31B, SLC30A8, KLHL12, SYT9, VANGL2, LMAN2L, CTTNBP2, AMPH, PCSK9, DEFA5, TMEM163, RAB9A, RAB1B, STON2, AIMP1, RAB8A, RAB26, LMAN1L, DOC2A,
B2M, NDEL1, SYT2, SYT3, CTSZ, VMA21, GNAS, ZNRF1, GAD2, SEC24A, SLC17A8, COPZ2, AP1G2, ERG28, SLC17A6, F5, STX17, TMEM230, KDELR1, COPE, CD59, SNAPIN, NPTX1, DNM1L, SYT13,
SPX, SYTL1, SLC32A1, VTI1A, UNC13D, CLTA, ECRG4, PTPRN2, SYTL4, CPE, RAB6A, TMED7, MFF, CBARP, COPG2, BRSK1, GOLIM4, SCGN, SYT12, TRIP11, IL33, CLCN3, HLA-A, HAP1, SORT1,
RPH3A, SLC40A1, SCAP, RAB11A, AFTPH, SNCAIP, HLA-DRA, SEC24C, YIPF2, STX11, GOSR1, SLC18A3, TMEM168, SYNGR1, CNST, NRSN1, AREG, FURIN, BET1, VDAC2, DISC1, STXBP5, YIPF6, COPB1, SYT17,
STX1A, SEC24B, SFTA2, GOLGA5, COPS5, COL7A1, PLIN3, CD74, TGFA, SNAP25, EXOC3L1, BCL2L1, GIPC1, DMXL2, ANKRD27, SLC30A3, SYTL5, VTI1B, RAB11B, HLA-B, APBA2, ECPAS, CRISPLD2, CLTC, BGN,
GOPC, STX3, SLC6A17, RAB3B, IER3IP1, TOR1A, YIPF5, LRRK2, SYN1, CHGA, SURF4, RAB3A, TH, LMAN1, SLC2A4, ASTL, CPA3, SAR1B, AQP6, SEC23A, SEC23B, HLA-C, USO1, AP2A1, SNTB2,
STX2, TEX261, LMAN2, OTOF, LGI3, COPB2, MCFD2, SREBF1, SYNGR2, GRIN1, SYT5, SV2C, SNCA, HLA-DRB1, SEC23IP, GRIN2A, COPG1, SYTL2, COPZ1, CDK16, YIF1B, ATP13A2, GOLGA2, TMEM184A, LAMP1,
SYNGR3, HLA-DQA2, GOSR2, CLN3, GRIA1, RAB5A, COPS4, CNIH1, SV2B, VAMP1, SCG3, RAB3D, YKT6, SEC24D, SYNGR4, SYNPR, TRIM9, INS, FGFR3, SYTL3, DNM1, RABEPK, RAB27B, PCSK2, CEACAM1,
VAMP3, VGF, ATP6V0D1, STEAP2, M6PR, TMEM187

Gene list: Transport vesicle
